transporter activator activity
Gallus gallus, Gene Ontology annotations

Binds to and increases the activity of a transporter.

Identifier: GO:0141109
Parent terms: is a molecular function activator activity; is a transporter regulator activity
Child terms with annotated genes: channel activator activity (10)
Aspect: molecular function
Evidence codes: IEA electronic annotation

Genes annotated directly: enables, IEA (4):
ATP1B1, ATP1B3, PDZK1P1, TMEM27

Further genes annotated to more specific terms (10):
- ACTN2 (actinin alpha 2)
- AKAP9 (A-kinase anchoring protein 9)
- ARFGAP2 (ADP ribosylation factor GTPase activating protein 2)
- CACHD1 (cache domain containing 1)
- FHL1 (four and a half LIM domains 1)
- LRRC26 (leucine rich repeat containing 26)
- LRRC52 (leucine rich repeat containing 52)
- LRRC55 (leucine rich repeat containing 55)
- SLC9A3R1 (SLC9A3 regulator 1)
- SMDT1 (single-pass membrane protein with aspartate rich tail 1)
